Organism: Homo sapiens
Source: Probes & Drugs

Targets (14):
- PMP22 (peripheral myelin protein 22): biochemical pActivity 5.72
- CYP1A2 (cytochrome P450 family 1 subfamily A member 2): biochemical pActivity 6.4
- PKM (pyruvate kinase M1/2): biochemical pActivity 5.4
- GMNN (geminin DNA replication inhibitor): biochemical pActivity 5.2
- ADORA3 (adenosine A3 receptor): biochemical pActivity 5.68
- LMNA (lamin A/C): biochemical pActivity 5.42
- ADORA1 (adenosine A1 receptor): biochemical pActivity 6.34; cellular pActivity 9.8
- ADORA2A (adenosine A2a receptor): biochemical pActivity 7.0
- HSD17B10 (hydroxysteroid 17-beta dehydrogenase 10): biochemical pActivity 4.85
- TSHR (thyroid stimulating hormone receptor): biochemical pActivity 5.5
- KDM4E (lysine demethylase 4E): biochemical pActivity 4.65
- BLM (BLM RecQ like helicase): biochemical pActivity 7.95
- MTOR (mechanistic target of rapamycin kinase): cellular pActivity 5.98
- HIF1A (hypoxia inducible factor 1 subunit alpha): biochemical pActivity 5.4

Compound: PD015315
